Pilarowski-Bjornsson syndrome
Danio rerio, Alliance of Genome Resources disease annotations

An autosomal dominant intellectual developmental disorder characterized by delayed development, impaired intellectual development, speech apraxia, and mild dysmorphic features that has material basis in heterozygous mutation in the CHD1 gene on chromosome 5q.

Identifier: DOID:0070757
Synonyms: CHD1-RELATED CONDITION; developmental delay and speech apraxia with or without seizures; PILBOS
Parent terms: is a autosomal dominant intellectual developmental disorder; is a syndrome
Evidence codes: IEA electronic annotation

Associated genes (1):
- chd1 (chromodomain helicase DNA binding protein 1): implicated via orthology, IEA based on CHD1 (Hsa)
